pyrimidine nucleotide transmembrane transporter activity
Schizosaccharomyces pombe, Gene Ontology annotations

Enables the transfer of a pyrimidine nucleotide, any compound consisting of a pyrimidine nucleoside esterified with (ortho)phosphate, from one side of a membrane to the other.

Identifier: GO:0015218
Parent terms: is a nucleotide transmembrane transporter activity
Aspect: molecular function
Evidence codes: IBA biological aspect of ancestor; IEA electronic annotation

Genes annotated directly (1):
- rim2 (mitochondrial pyrimidine nucleotide transporter): enables, IEA; IBA
